Disease: Platelet mean volume determination (procedure)
Species: Homo sapiens
Database: DisGeNET, all sources
UMLS: C0200665
Class: Laboratory Procedure

Score 0.1 to 0.3 (223):
ACTN1, AP2B1, ATF3, BAD, BCL2, BTD, C4BPA, CAPZA2, CBFA2T3, CD9, CD36, ADGRE5, CD151, CHRNE, CLIC1, CLN3, CNN2, COL1A1, CPS1, CUX1, COCH, DIAPH1, F2R, FCER1G, FNTB,
GP1BA, GP1BB, GRK5, BRF1, HBB, HLA-B, ITGA2B, KCNS1, TNPO1, FADS1, MXD1, MAX, MEF2C, MAP3K11, AFF1, MYO9B, NFATC1, NFE2, SERPINE2, PLCG2, POLR2L, PTPN11, PVR, NECTIN2, RAD51B,
RALB, RFX2, ATXN2, ST3GAL4, SLC22A4, STIM1, STRN, TCF12, THPO, TPM1, TPM4, UMPS, VAV1, VWF, XRCC2, ZBTB16, DDX39B, EPM2A, BRD3, GFI1B, TAGLN2, DDO, DCAF5, ST3GAL5, ZPR1,
KALRN, PKD2L1, PRC1, PDCD5, FADS2, NPEPPS, SPAG7, FAM53B, SEC14L5, TBC1D5, ELMO1, TMCC2, SH2B3, ARPC2, IRAG1, TESK2, PDLIM5, RASL10A, CD226, SLC12A7, HBS1L, IQGAP2, PDIA5, KDELR2, SLC35D2,
BAZ2A, AKAP10, PACSIN2, COPZ1, ANKRD26, PDS5B, ENDOD1, KIF1B, NFASC, LRCH1, RCOR1, TMEM131L, CAMTA1, ZFPM2, ZMYND8, KCNE4, BRD1, TRIM58, RTTN, DNM3, LDLRAP1, BZW2, PDZRN4, EHD3, ARHGEF3,
ASAP1, PRELID3B, ADIPOR1, NIN, GP6, BET1L, ANKMY1, ETV7, STYXL1, ACSL5, INPP5K, A4GALT, SSH1, RHOF, SIDT1, TENT5C, ST7L, RASIP1, TESC, BANK1, CARMIL1, FAR2, APOBR, GPR137, OTOR,
RNPEPL1, SLC24A3, TBC1D14, TAOK1, PITPNM2, MARK4, SAV1, SLC22A23, PRDM16, C19orf33, GRTP1, CATSPERB, DENND2D, ELOVL7, ACAD10, TUBB1, DOCK8, FAM234A, BLTP1, SLC35B4, TRIM5, EXOC3L2, YIF1B, NUP210L, CABLES1,
EXOC3L4, H2AZ2, CIMAP1A, EFHC1, DNTTIP1, ARAP1, FGD4, MSI2, SIRPD, MACROD2, TMEM120B, CFAP251, DRAIC, SCGB1C1, ARK2N, GCSAML, RNF145, TTLL11, ACTN1-DT, PROSER2-AS1, JMJD1C, ADGRF5, DAGLB, PXT1, PROSER2,
RASSF3, SH2D6, PADI6, PEAR1, MAST4, BLOC1S3, ZNF324B, EML6, CASC15, GGNBP1, MIR3936HG, PDYN-AS1, SELENOKP3, PRC1-AS1, CHURC1-FNTB, ATP6V1G2-DDX39B, PPP4R1-AS1, LINC01478, LINC01149, MEF2C-AS1, PIRAT1, ZFPM2-AS1, LINC01221
